nephrotic syndrome type 10
Xenopus tropicalis, Alliance of Genome Resources disease annotations

A familial nephrotic syndrome characterized by early childhood onset that has material basis in homozygous or compound heterozygous mutation in the EMP2 gene on chromosome 16p13.

Identifier: DOID:0080386
Synonyms: NPHS10
Parent terms: is a autosomal recessive disease; is a familial nephrotic syndrome
Evidence codes: IEA electronic annotation

Associated genes (1):
- emp2 (epithelial membrane protein 2): implicated via orthology, IEA based on EMP2 (Hsa)
